PPA2
Homo sapiens, miEAA, miRTarBase mature

microRNAs (2):
hsa-miR-1-3p, hsa-miR-193b-3p
